hair follicle neoplasm
Rattus norvegicus, Alliance of Genome Resources disease annotations

An uncontrolled autonomous cell-proliferation originating in a hair follicle. (HPO)

Identifier: DOID:5375
Synonyms: hair matrix neoplasm; hair matrix tumour
Parent terms: is a skin benign neoplasm
Child terms with annotated genes: pilomatrixoma (1)
Evidence codes: IEA electronic annotation

Associated genes (2):
- Hras (HRas proto-oncogene, GTPase): implicated via orthology, IEA based on HRAS (Hsa)
- Hrasl1 (HRas proto-oncogene, GTPase like 1): implicated via orthology, IEA based on HRAS (Hsa)

Further genes annotated to more specific terms (1):
- Ctnnb1 (catenin beta 1)
